# cholangitis

Organism: Caenorhabditis elegans
Source: Alliance of Genome Resources disease annotations
Evidence codes: IEA electronic annotation

A bile duct disease that is an inflammation of the bile duct.

Associated genes (3):
- nhr-48 (Nuclear hormone receptor family member nhr-48;Nuclear receptor domain-containing protein): marker via orthology, IEA based on VDR (Hsa)
- daf-12 (Nuclear hormone receptor HR3;Nuclear hormone receptor family member daf-12): marker via orthology, IEA based on VDR (Hsa)
- let-60 (Ras protein let-60): marker via orthology, IEA based on NRAS (Hsa)

Further genes annotated to more specific terms (13):
pgp-14, C06C3.3, pgp-9, pgp-1, pgp-8, gnrr-1, pgp-3, pgp-6, pgp-7, pgp-12, pgp-2, pgp-4, pgp-5

Identifier: DOID:9446
Synonyms: cholangitides
Parent terms: is a bile duct disease
Child terms with annotated genes: sclerosing cholangitis (15)
